Organism: Mus musculus
Source: MSigDB 2026.2.Mm, Mammalian Phenotype Ontology

Members (10):
Casr, Clec2d, Fgf23, Galnt3, Gcm2, Gna11, Gnas, Jak1, Pth1r, Slc34a1

Gene set: MP_DECREASED_CIRCULATING_PARATHYROID_HORMONE_LEVEL
reduction in the blood concentration of the hormone that regulates and maintains intracellular calcium levels in the body
Exact source: MP:0002905
